Abnormal Sinus Arrhythmia (MP:0004122)
Mus musculus, Enrichr library KOMP2 Mouse Phenotypes 2022

Set type: genes associated with a phenotype
Resource: https://www.mousephenotype.org/

Genes (26):
- Foxj3 (forkhead box J3)
- Gpc2 (glypican 2 cerebroglycan)
- Med20 (mediator complex subunit 20)
- Atp6v1d (ATPase, H+ transporting, lysosomal V1 subunit D)
- Ap4e1 (adaptor-related protein complex AP-4, epsilon 1)
- Ywhaz (tyrosine 3-monooxygenase/tryptophan 5-monooxygenase activation protein, zeta polypeptide)
- Cog7 (component of oligomeric golgi complex 7)
- Slc8b1 (solute carrier family 8 (sodium/lithium/calcium exchanger), member B1)
- Ucp1 (uncoupling protein 1 (mitochondrial, proton carrier))
- Vax1 (ventral anterior homeobox 1)
- Cox6b1 (cytochrome c oxidase, subunit 6B1)
- Slc29a1 (solute carrier family 29 (nucleoside transporters), member 1)
- Egln3 (egl-9 family hypoxia-inducible factor 3)
- Dnajc21 (DnaJ heat shock protein family (Hsp40) member C21)
- Scarb1 (scavenger receptor class B, member 1)
- Scarb2 (scavenger receptor class B, member 2)
- Casq2 (calsequestrin 2)
- Rptor (regulatory associated protein of MTOR, complex 1)
- Chd2 (chromodomain helicase DNA binding protein 2)
- Cdc20 (cell division cycle 20)
- Atn1 (atrophin 1)
- Gatm (glycine amidinotransferase (L-arginine:glycine amidinotransferase))
- Sirt1 (sirtuin 1)
- Orai1 (ORAI calcium release-activated calcium modulator 1)
- Pcyox1l (prenylcysteine oxidase 1 like)
- Tmtc3 (transmembrane and tetratricopeptide repeat containing 3)
